Organism: Caenorhabditis elegans
Source: Gene Ontology annotations
Aspect: molecular function
Evidence codes: IBA biological aspect of ancestor; IDA direct assay

Genes annotated directly (2):
- vhp-1: enables, IDA (has input kgb-1) PMID:15116070
- Y54F10BM.13: enables, IBA

GO term: JUN kinase phosphatase activity
Catalysis of the reaction: JUN kinase serine/threonine/tyrosine phosphate + H2O = JUN kinase serine/threonine/tyrosine + phosphate.
Identifier: GO:0008579
Parent terms: is a protein tyrosine/serine/threonine phosphatase activity
